Organism: Homo sapiens
Source: Enrichr library Rare Diseases AutoRIF Gene Lists
Set type: genes associated with a disease
Resource: https://amp.pharm.mssm.edu/geneshot/

Genes (102):
C3, GALE, KCNC4, KCNJ12, KCNA4, ADM, POMC, SHBG, RYR3, DENND2B, SCN5A, MAK, HRAS, ADRB2, LSS, CACNA1A, BOLL, CAV1, KCNJ11, MTM1, KCNJ2, AGA, SRI, SCN4A, KCNE2,
SLC12A3, RYR2, EIF2A, ZAN, KCNE3, KCNJ8, RBP2, KCNJ10, TG, ATP1A1, ATP1B2, MSN, ATP1A2, PRKN, CYP11B1, HLA-C, IAPP, MPZL1, SLA, PAM, ID3, G6PD, KIT, RAN, CACNA1F,
TPO, HP, KCNJ14, SMS, NOTO, ASL, CLC, CACNA1S, KCNA1, ARG1, CAV2, ABCC9, ACE, ATP1B1, NAV1, ATP1B4, ACR, KCNQ3, NUCLEOLIN, KCNE1, KCNQ5, DMPK, CLCN1, RYR1, INA,
STAM, AFP, SSB, CACNA1E, MARS1, PAPPA, CACNA1C, CACNA1H, PTH, ANG, HLA-B, KCNJ18, HLA-A, SRC, BCR, GK, PGD, CACNA1D, SLC12A1, CNBP, LTK, CA2, REN, GH1, MT-ATP8,
KCNE4, MT-ATP6

Gene set: Normokalemic periodic paralysis
